Disease: cholestasis
Species: Mus musculus
Database: Alliance of Genome Resources disease annotations
Description: A bile duct disease that is characterized by where bile cannot flow from the liver to the duodenum.
Identifier: DOID:13580
Synonyms: bile duct obstruction; bile duct obstructions; bile occlusion; Biliary Stases; biliary stasis; cholestases
Parent terms: is a bile duct disease
Child terms with annotated genes: congenital bile acid synthesis defect (6); ARC syndrome (2); GRACILE syndrome (1); COACH syndrome (3); obstructive jaundice (28); biliary atresia (17); extrahepatic cholestasis (21); intrahepatic cholestasis (115)
Evidence codes: IEA electronic annotation; TAS traceable author statement

Associated genes (64):
- Abcb11 (ATP-binding cassette, sub-family B member 11): implicated via orthology, IEA based on Abcb11 (Rno)
- Abcb1b (ATP-binding cassette, sub-family B member 1B): marker via orthology, IEA based on Abcb1b (Rno)
- Abcb4 (ATP-binding cassette, sub-family B member 4): implicated, TAS (Abcb4<tm1Bor>) PMID:23545228 | implicated via orthology, IEA based on ABCB4 (Hsa) | marker via orthology, IEA based on Abcb4 (Rno)
- Abcc2 (ATP-binding cassette, sub-family C member 2): marker via orthology, IEA based on ABCC2 (Hsa) | implicated via orthology, IEA based on Abcc2 (Rno)
- Abcc3 (ATP-binding cassette, sub-family C member 3): marker via orthology, IEA based on Abcc3 (Rno)
- Abcc4 (ATP-binding cassette, sub-family C member 4): marker via orthology, IEA based on Abcc4 (Rno)
- Abcg5 (ATP binding cassette subfamily G member 5): marker via orthology, IEA based on Abcg5 (Rno)
- Abcg8 (ATP binding cassette subfamily G member 8): marker via orthology, IEA based on Abcg8 (Rno)
- Ace (angiotensin I converting enzyme): marker via orthology, IEA based on Ace (Rno)
- Adamts13 (ADAM metallopeptidase with thrombospondin type 1 motif 13): marker via orthology, IEA based on Adamts13 (Rno)
- Adh5 (alcohol dehydrogenase 5 (class III), chi polypeptide): marker via orthology, IEA based on Adh5 (Rno)
- Alb (albumin): marker via orthology, IEA based on ALB (Hsa)
- Aldh1l1 (aldehyde dehydrogenase 1 family, member L1): marker via orthology, IEA based on Aldh1l1 (Rno)
- Apoc3 (apolipoprotein C-III): marker via orthology, IEA based on Apoc3 (Rno)
- Apoe (apolipoprotein E): marker via orthology, IEA based on APOE (Hsa)
- Arg1 (arginase, liver): marker via orthology, IEA based on Arg1 (Rno)
- Bmal1 (basic helix-loop-helix ARNT like 1): marker via orthology, IEA based on Bmal1 (Rno)
- Cat (catalase): implicated via orthology, IEA based on Cat (Rno)
- Cd14 (CD14 antigen): marker via orthology, IEA based on Cd14 (Rno)
- Cd44 (CD44 antigen): marker via orthology, IEA based on Cd44 (Rno)
- Cftr (CF transmembrane conductance regulator): marker via orthology, IEA based on Cftr (Rno)
- Clock (clock circadian regulator): marker via orthology, IEA based on Clock (Rno)
- Col1a1 (collagen, type I, alpha 1): marker via orthology, IEA based on Col1a1 (Rno)
- Cp (ceruloplasmin): marker via orthology, IEA based on CP (Hsa)
- Cxcl10 (C-X-C motif chemokine ligand 10): marker via orthology, IEA based on CXCL10 (Hsa)
- Cyp3a11 (cytochrome P450, family 3, subfamily a, polypeptide 11): marker via orthology, IEA based on Cyp3a2 (Rno), Cyp3a23-3a1 (Rno)
- Cyp3a16 (cytochrome P450, family 3, subfamily a, polypeptide 16): marker via orthology, IEA based on Cyp3a2 (Rno), Cyp3a23-3a1 (Rno)
- Cyp3a41a (cytochrome P450, family 3, subfamily a, polypeptide 41A): marker via orthology, IEA based on Cyp3a2 (Rno), Cyp3a23-3a1 (Rno)
- Cyp3a41b (cytochrome P450, family 3, subfamily a, polypeptide 41B): marker via orthology, IEA based on Cyp3a2 (Rno), Cyp3a23-3a1 (Rno)
- Cyp3a44 (cytochrome P450, family 3, subfamily a, polypeptide 44): marker via orthology, IEA based on Cyp3a23-3a1 (Rno)
- Cyp7a1 (cytochrome P450, family 7, subfamily a, polypeptide 1): marker via orthology, IEA based on Cyp7a1 (Rno)
- Eng (endoglin): marker via orthology, IEA based on Eng (Rno)
- G6pd2 (glucose-6-phosphate dehydrogenase 2): marker via orthology, IEA based on G6pd (Rno)
- G6pdx (glucose-6-phosphate dehydrogenase X-linked): marker via orthology, IEA based on G6pd (Rno)
- Gstm1 (glutathione S-transferase, mu 1): implicated via orthology, IEA based on Gstm1 (Rno)
- Gstp1 (glutathione S-transferase, pi 1): marker via orthology, IEA based on Gstp1 (Rno)
- Gstp2 (glutathione S-transferase, pi 2): marker via orthology, IEA based on Gstp1 (Rno)
- Hp (haptoglobin): marker via orthology, IEA based on Hp (Rno)
- Id1 (inhibitor of DNA binding 1, HLH protein): marker via orthology, IEA based on Id1 (Rno)
- Igf1 (insulin-like growth factor 1): marker via orthology, IEA based on Igf1 (Rno)
- Il1a (interleukin 1 alpha): marker via orthology, IEA based on Il1a (Rno)
- Il4 (interleukin 4): marker via orthology, IEA based on Il4 (Rno)
- Lamp2 (lysosomal-associated membrane protein 2): implicated via orthology, IEA based on Lamp2 (Rno)
- Maob (monoamine oxidase B): marker via orthology, IEA based on Maob (Rno)
- Mmp2 (matrix metallopeptidase 2): marker via orthology, IEA based on Mmp2 (Rno)
- Nos3 (nitric oxide synthase 3, endothelial cell): marker via orthology, IEA based on Nos3 (Rno)
- Nqo1 (NAD(P)H dehydrogenase, quinone 1): marker via orthology, IEA based on Nqo1 (Rno)
- Nr1h4 (nuclear receptor subfamily 1, group H, member 4): marker via orthology, IEA based on Nr1h4 (Rno)
- Nr1i2 (nuclear receptor subfamily 1, group I, member 2): marker via orthology, IEA based on Nr1i2 (Rno)
- Nr1i3 (nuclear receptor subfamily 1, group I, member 3): marker via orthology, IEA based on Nr1i3 (Rno)
- Otc (ornithine transcarbamylase): marker via orthology, IEA based on Otc (Rno)
- Pdgfb (platelet derived growth factor subunit B): marker via orthology, IEA based on Pdgfb (Rno)
- Prkaa1 (protein kinase, AMP-activated, alpha 1 catalytic subunit): marker via orthology, IEA based on Prkaa1 (Rno)
- Pygm (muscle glycogen phosphorylase): implicated via orthology, IEA based on Pygm (Rno)
- Slc10a1 (solute carrier family 10 (sodium/bile acid cotransporter family), member 1): marker via orthology, IEA based on Slc10a1 (Rno)
- Slco1a4 (solute carrier organic anion transporter family, member 1a4): marker via orthology, IEA based on Slco1a4 (Rno)
- Slco1b2 (solute carrier organic anion transporter family, member 1b2): marker via orthology, IEA based on Slco1b2 (Rno)
- Timp1 (tissue inhibitor of metalloproteinase 1): marker via orthology, IEA based on Timp1 (Rno)
- Tjp1 (tight junction protein 1): marker via orthology, IEA based on Tjp1 (Rno)
- Unc45a (unc-45 myosin chaperone A): implicated via orthology, IEA based on UNC45A (Hsa)
- Utp4 (UTP4 small subunit processome component): implicated via orthology, IEA based on UTP4 (Hsa)
- Vps18 (VPS18 CORVET/HOPS core subunit): implicated via orthology, IEA based on vps18 (Dre)
- Vps33b (vacuolar protein sorting 33B): implicated via orthology, IEA based on VPS33B (Hsa)
- Xdh (xanthine dehydrogenase): marker via orthology, IEA based on Xdh (Rno)

Further genes annotated to more specific terms (165):
Abca1, Abcd3, Ace2, Acox2, Add2, Add3, Adipoq, Adm, Agt, Akp3, Akr1d1, Alpi, Alpl, Alppl2, Amacr, Ank1, Aqp4, Atp10a, Atp10b, Atp10d, Atp8b1, Atp8b2, Atp8b3, Atp8b4, Atp8b5,
Bcs1l, Ca1, Ca2, Cc2d2a, Ccl2, Ccl5, Ccn2, Cd68, Cdkn1a, Cenpb, Cfh, Cfhr4, Cpeb1, Cpeb4, Crh, Ctla4, Cxcl2, Cyp27a1, Cyp7b1, Cyp8b1, Dag1, Dlk1, Dnase1, Entpd1, Entpd2,
Epb42, Fas, Foxp3, Gch1, Ggt1, Gjb1, Gjb2, Gli2, Gpt, H2-Aa, Hamp, Hamp2, Hdac3, Hhip, Hmgb1, Hmgcs2, Hmox1, Hnf1a, Hsd3b7, Icam1, Ifng, Il10, Il10ra, Il12a, Il12rb1,
Il17f, Il18, Il1b, Il6, Irf5, Jag1, Jak2, Kif12, Klf1, Krt18, Lbp, Lbr, Lep, Lepr, Lgals1, Ltc4s, Map3k14, Mas1, Mir145a, Mir155, Mir223, Mmp13, Mmp3, Mmp9, Msn,
Muc2, Myo5b, Nfe2l2, Nos2, Notch2, Nr0b2, Nr3c1, Nup62, Oprm1, Pcna, Pde5a, Pdgfrb, Ppargc1a, Pskh1, Pten, Ptn, Rela, Ren1, Ren2, Rhoa, Rock2, Rpgrip1l, Rps6kb1, Sell, Sema7a,
Setd7, Shh, Slc22a1, Slc22a2, Slc25a12, Slc25a13, Slc25a18, Slc4a1, Slc4a10, Slc4a11, Slc4a2, Slc4a3, Slc4a4, Slc4a5, Slc4a7, Slc4a8, Slc4a9, Slc51a, Slco1a1, Slco1c1, Sod2, Sox17, Spint1, Spint2, Spp1,
Spta1, Sptb, Stat4, Tgfb1, Tjp2, Tlr9, Tmem67, Tnf, Ucp2, Usp53, Vdr, Vegfa, Vipas39, Zc3h12a, Zfyve19
